# Dienogest

Organism: Homo sapiens
Source: DSigDB
Evidence: text mining of abstracts

Genes named with it (4):
- PGR (progesterone receptor): PMID 22149760, 24953822, 23113924, 20479568, 23183084, 23183084
- INS (insulin): PMID 20213585, 23769016, 22513937, 24788670, 21538049, 20664824
- HSD17B1 (hydroxysteroid 17-beta dehydrogenase 1): PMID 23183084, 23183084, 23183084, 22878119, 22878119
- SHBG (sex hormone binding globulin): PMID 21721593, 24020909, 19672744, 23410231, 21151673
